Organism: Bos taurus
Source: Gene Ontology annotations
Aspect: biological process
Further genes annotated only to more specific terms: 1159
Evidence codes: IBA biological aspect of ancestor; IEA electronic annotation

Genes annotated directly (5):
- ARR3 (arrestin 3): involved in, IBA
- ARRB1 (arrestin beta 1): involved in, IBA
- BBS4 (Bardet-Biedl syndrome 4): involved in, IEA
- NXNL2 (nucleoredoxin like 2): involved in, IEA
- SAG (S-antigen visual arrestin): involved in, IBA

GO term: sensory perception
The series of events required for an organism to receive a sensory stimulus, convert it to a molecular signal, and recognize and characterize the signal. This is a neurological process.
Identifier: GO:0007600
Parent terms: is a nervous system process
Child terms with annotated genes: sensory perception of chemical stimulus (989); proprioception (1); sensory perception of pain (30); sensory processing (1); detection of stimulus involved in sensory perception (987); sensory perception of temperature stimulus (9); sensory perception of light stimulus (80); sensory perception of mechanical stimulus (73); equilibrioception (6); sensory perception of itch (5)
